Phenotype: Decreased circulating vitamin D concentration
Species: Homo sapiens
Database: Human Phenotype Ontology gene annotations
Description: The concentration of vitamin D in the blood circulation is below the lower limit of normal.
Identifier: HP:0100512
Synonyms: Deficient in vitamin D; Low levels of vitamin D; Vitamin D deficiency
Parent terms: is a Abnormal circulating vitamin D concentration

Genes with this phenotype in their diseases (33):
- ALDH18A1 (aldehyde dehydrogenase 18 family member A1): Autosomal dominant cutis laxa (ORPHA:90348, occasional)
- COL7A1 (collagen type VII alpha 1 chain): Autosomal recessive generalized dystrophic epidermolysis bullosa, severe form (ORPHA:79408, occasional); Autosomal recessive generalized dystrophic epidermolysis bullosa, intermediate form (ORPHA:89842, frequent)
- CTNS (cystinosin, lysosomal cystine transporter): Juvenile nephropathic cystinosis (ORPHA:411634, occasional)
- DNAJC21 (DnaJ heat shock protein family (Hsp40) member C21): bone marrow failure syndrome 3 (OMIM:617052, 3/4); Shwachman-Diamond syndrome (ORPHA:811, frequent)
- DZIP1L (DAZ interacting zinc finger protein 1 like): Autosomal recessive polycystic kidney disease (ORPHA:731, frequent)
- EFL1 (elongation factor like GTPase 1): Shwachman-Diamond syndrome (ORPHA:811, frequent)
- ELN (elastin): Autosomal dominant cutis laxa (ORPHA:90348, occasional)
- FARSB (phenylalanyl-tRNA synthetase subunit beta): Rajab interstitial lung disease with brain calcifications 1 (OMIM:613658, 1/1)
- FBLN5 (fibulin 5): Autosomal dominant cutis laxa (ORPHA:90348, occasional)
- FGF23 (fibroblast growth factor 23): Autosomal dominant hypophosphatemic rickets (ORPHA:89937, frequent)
- FOCAD (focadhesin): liver disease, severe congenital (OMIM:619991, 2/14)
- GALNT2 (polypeptide N-acetylgalactosaminyltransferase 2): congenital disorder of glycosylation, type iit (OMIM:618885)
- GALT (galactose-1-phosphate uridylyltransferase): Classic galactosemia (ORPHA:79239, occasional)
- GATA1 (GATA binding protein 1): Congenital erythropoietic porphyria (ORPHA:79277, occasional)
- GPR35 (G protein-coupled receptor 35): Primary sclerosing cholangitis (ORPHA:171, occasional)
- HLA-DQA1 (major histocompatibility complex, class II, DQ alpha 1): celiac disease (OMIM:212750)
- HLA-DQB1 (major histocompatibility complex, class II, DQ beta 1): celiac disease (OMIM:212750)
- MMP1 (matrix metallopeptidase 1): Autosomal recessive generalized dystrophic epidermolysis bullosa, severe form (ORPHA:79408, occasional)
- MST1 (macrophage stimulating 1): Primary sclerosing cholangitis (ORPHA:171, occasional)
- MTTP (microsomal triglyceride transfer protein): Abetalipoproteinemia (ORPHA:14, frequent)
- OCRL (OCRL inositol polyphosphate-5-phosphatase): Oculocerebrorenal syndrome of Lowe (ORPHA:534, frequent)
- PKHD1 (PKHD1 ciliary IPT domain containing fibrocystin/polyductin): Autosomal recessive polycystic kidney disease (ORPHA:731, frequent)
- PTH1R (parathyroid hormone 1 receptor): Eiken syndrome (OMIM:600002, 1/1)
- RPL11 (ribosomal protein L11): Diamond-Blackfan anemia 7 (OMIM:612562)
- RPS10 (ribosomal protein S10): Diamond-Blackfan anemia 9 (OMIM:613308)
- SBDS (SBDS ribosome maturation factor): Shwachman-Diamond syndrome (ORPHA:811, frequent)
- SEMA4D (semaphorin 4D): Primary sclerosing cholangitis (ORPHA:171, occasional)
- SLC10A1 (solute carrier family 10 member 1): hypercholanemia, familial, 2 (OMIM:619256, 8/8)
- SLC37A4 (solute carrier family 37 member 4): Glycogen storage disease due to glucose-6-phosphatase deficiency type Ib (ORPHA:79259, frequent)
- SLC51B (SLC51 subunit beta): bile acid malabsorption, primary, 2 (OMIM:619481, 2/2)
- TCF4 (transcription factor 4): Primary sclerosing cholangitis (ORPHA:171, occasional)
- UROS (uroporphyrinogen III synthase): Congenital erythropoietic porphyria (ORPHA:79277, occasional)
- WAS (WASP actin nucleation promoting factor): Wiskott-Aldrich syndrome (OMIM:301000, 1/1)
